Organism: Rattus norvegicus
Source: Gene Ontology annotations
Aspect: molecular function
Evidence codes: IEA electronic annotation; ISO sequence orthology

Genes annotated directly (3):
- Chst11 (carbohydrate sulfotransferase 11): enables, IEA; ISO
- Chst12 (carbohydrate sulfotransferase 12): enables, ISO
- Chst13 (carbohydrate sulfotransferase 13): enables, IEA; ISO

GO term: chondroitin 4-sulfotransferase activity
Catalysis of the reaction: 3'-phosphoadenosine 5'-phosphosulfate + chondroitin = adenosine 3',5'-bisphosphate + chondroitin 4'-sulfate.
Identifier: GO:0047756
Synonyms: chondroitin 4-sulphotransferase activity
Parent terms: is a chondroitin sulfotransferase activity
